Curated gene-disease associations, DisGeNET
Organism: Homo sapiens

Myoclonus, Eyelid: MECP2
Myoclonus, Intention: MECP2
Myoclonus, Lower Extremity: MECP2
Myoclonus, Nocturnal: MECP2
Myoclonus, Oculopalatal: MECP2
Myoclonus, Palatal: MECP2
Myoclonus, Segmental: MECP2
Myoclonus, Upper Extremity: MECP2
Myofibromatosis: PDGFRB, NOTCH3
Myoglobinuria: LDHA, LPIN1
Myoglobinuria, Acute Recurrent, Autosomal Recessive: LPIN1
Myokymia: KCNA1, KCNQ2
Myolipoma: HMGA2
Myopathic Ophthalmopathy: PTGS2, SCD
Myopathy with Abnormal Lipid Metabolism: FLAD1
Myopathy, Actin, Congenital, With Cores: ACTA1
Myopathy, Actin, Congenital, with Excess of Thin Myofilaments: ACTA1
Myopathy, Congenital, Compton-North: CNTN1
Myopathy, Early-Onset, with Fatal Cardiomyopathy: TTN
Myopathy, Hyaline Body, Autosomal Recessive: MYH7
Myopathy, Mitochondrial Progressive, With Congenital Cataract, Hearing Loss, And Developmental Delay: GFER
Myopathy, Myofibrillar, Bag3-Related: BAG3
Myopathy, Myofibrillar, Zasp-Related: LDB3
Myopathy, Reducing Body, X-Linked, Childhood-Onset: FHL1
Myopathy, Reducing Body, X-Linked, Early-Onset, Severe: FHL1
Myopathy, congenital nonprogressive with Moebius and Robin sequences: MYMK
Myopia, susceptibility to: SCO2
Myosclerosis: COL6A2
Myosclerosis, Autosomal Recessive: COL6A2
Myositis Ossificans: ACVR1
Myostatin-related muscle hypertrophy: MSTN
Myotonia Congenita: CLCN1, SCN4A
Myotonia Fluctuans (disorder): SCN4A
Myotonia Levior: CLCN1, SCN4A
Myotonic Disorders: SCN4A
Myotonic Dystrophy: DMPK, CNBP, NKX2-5
Myotonic Phenomenon: DMPK, MBNL1, SCN4A
Myotubular Myopathy with Abnormal Genital Development: MTM1, MAMLD1
Myxofibroma: GRM1, ANTXR2
Myxoma: PRKAR1A
